Phenotype: distal costal vein
Species: Drosophila melanogaster
Database: FlyBase phenotype annotations (phenotypic class, or the anatomical structure affected)
Description: Distal-most of the three segments of the costal vein. It bears two rows of widely spaced, recurved microchaetae and two large macrochaetae at its distal tip.
Identifier: FBbt:00004756
Synonyms: DCo
Parent terms: is a wing vein segment; part of costal vein

Genes whose perturbation gives this phenotype (1):
- sax (saxophone): sax<4> (ectopic) PMID:9006069
